Organism: Sus scrofa
Source: Gene Ontology annotations
Aspect: biological process
Evidence codes: IEA electronic annotation

Genes annotated directly (1):
- SPHK1 (sphingosine kinase 1): involved in, IEA

GO term: negative regulation of ceramide biosynthetic process
Any process that stops, prevents or reduces the frequency, rate or extent of a ceramide biosynthetic process.
Identifier: GO:1900060
Synonyms: down regulation of ceramide anabolism; down regulation of ceramide biosynthesis; down regulation of ceramide formation; down regulation of ceramide synthesis; down-regulation of ceramide anabolism; down-regulation of ceramide biosynthesis
Parent terms: is a negative regulation of sphingolipid biosynthetic process; is a regulation of ceramide biosynthetic process
Regulates: negatively regulates ceramide biosynthetic process
